Gene set: PMC3175442__F4
Species: Homo sapiens
Database: Harmonizome dataset PFOCR Pathway Figure Associations 2024
Description: Map of cytoskeleton remodeling pathway (Genego Metacore, fragment) overlapped with quantile-normalized estimations of protein abundance (Pathway Figure Optical Character Recognition, )
Study: PMC3175442
Link: https://pfocr.wikipathways.org/figures/PMC3175442__F4.html
Set type: pathway
Association: protein-pathway associations extracted from figures in published literature
Measurement: association by literature curation

Genes (9):
CAT, CTNNB1, GRB2, GSK3B, HRAS, ILK, LIMK1, LIMK2, MAPK1
